Organism: Homo sapiens
Source: DisGeNET, curated associations
Class: Sign or Symptom

Associated genes (4):
- L1CAM (L1 cell adhesion molecule): score 0.30; CTD; 1 papers
- SOD1 (superoxide dismutase 1): score 0.30; CTD; 1 papers
- MSL3 (MSL complex subunit 3): score 0.30; CTD; 1 papers
- TTC19 (tetratricopeptide repeat domain 19): score 0.30; CTD; 1 papers

Disease: Waddling gait
UMLS: C0231712
